meiotic strand invasion involved in reciprocal meiotic recombination
Gallus gallus, Gene Ontology annotations

The cell cycle process in which double strand breaks are formed and repaired through a double Holliday junction intermediate resulting in meiotic recombination. Meiotic recombination is the cell cycle process in which double strand breaks are formed and repaired through a double Holliday junction intermediate.

Identifier: GO:0010774
Parent terms: is a meiotic strand invasion; part of reciprocal meiotic recombination
Aspect: biological process
Evidence codes: IBA biological aspect of ancestor

Genes annotated directly (1):
- PSMC3IP (PSMC3 interacting protein): involved in, IBA
